# spinal cord patterning

Organism: Homo sapiens
Source: miEAA, miRPathDB GO Biological process mature

microRNAs (3):
- hsa-miR-128-2-5p
- hsa-miR-128-1-5p
- hsa-miR-4313
